ATF7 (activating transcription factor 7)
Homo sapiens, TFLink, small-scale evidence

Targets (2):
- ERBB2 (erb-b2 receptor tyrosine kinase 2): chromatin immunoprecipitation assay, inferred by curator [GTRD, ReMap, TRRUST]; PMID 29087512, 10698518, 29126285, 27924024
- TAF12 (TATA-box binding protein associated factor 12): chromatin immunoprecipitation assay, inferred by curator [GTRD, ReMap, TRRUST]; PMID 15735663, 29087512, 29126285, 27924024
